Organism: Macaca mulatta
Source: Gene Ontology annotations
Aspect: biological process
Evidence codes: IBA biological aspect of ancestor; IEA electronic annotation; ISS sequence or structural similarity

Genes annotated directly (6):
- ABCG2 (ATP binding cassette subfamily G member 2): involved in, IEA; ISS
- RTBDN (retbindin): involved in, IBA
- SLC52A1 (solute carrier family 52 member 1): involved in, IEA
- SLC52A2 (solute carrier family 52 member 2): involved in, IEA; IBA
- SLC52A3 (solute carrier family 52 member 3): involved in, IBA; IEA
- TMEM237 (transmembrane protein 237): involved in, IEA

GO term: riboflavin transport
The directed movement of riboflavin into, out of or within a cell, or between cells, by means of some agent such as a transporter or pore. Riboflavin (vitamin B2) is a water-soluble B-complex vitamin, converted in the cell to FMN and FAD, cofactors required for the function of flavoproteins.
Identifier: GO:0032218
Parent terms: is a vitamin transport; is a nitrogen compound transport
